clathrin-coated vesicle (GO:0030136)
Homo sapiens, miEAA, GO Annotations indirect mature

microRNAs (771):
hsa-miR-185-5p, hsa-miR-526b-3p, hsa-miR-761, hsa-miR-92a-1-5p, hsa-miR-411-5p, hsa-miR-568, hsa-miR-1279, hsa-miR-7157-5p, hsa-miR-29b-2-5p, hsa-miR-335-3p, hsa-miR-616-5p, hsa-miR-3660, hsa-miR-34a-5p, hsa-miR-6858-3p, hsa-miR-99a-3p, hsa-miR-3182, hsa-miR-301a-5p, hsa-miR-4526, hsa-miR-148a-3p, hsa-miR-5196-5p, hsa-miR-6793-3p, hsa-miR-145-3p, hsa-miR-2355-5p, hsa-miR-4768-3p, hsa-miR-1-3p,
hsa-miR-4284, hsa-miR-340-5p, hsa-miR-3945, hsa-miR-1245a, hsa-miR-106a-5p, hsa-miR-199a-5p, hsa-miR-5690, hsa-miR-6073, hsa-miR-212-5p, hsa-miR-4795-5p, hsa-miR-4682, hsa-miR-6768-3p, hsa-miR-877-3p, hsa-miR-5189-5p, hsa-miR-3065-3p, hsa-miR-6878-3p, hsa-miR-1205, hsa-miR-939-3p, hsa-miR-3675-5p, hsa-miR-1237-3p, hsa-miR-4524a-5p, hsa-miR-223-3p, hsa-miR-6873-3p, hsa-miR-372-5p, hsa-miR-634,
hsa-miR-2681-3p, hsa-miR-381-3p, hsa-miR-3190-5p, hsa-miR-4264, hsa-miR-4462, hsa-miR-4640-5p, hsa-miR-539-3p, hsa-miR-3680-5p, hsa-miR-4661-3p, hsa-miR-4685-3p, hsa-miR-548z, hsa-miR-4774-3p, hsa-miR-4533, hsa-miR-3934-5p, hsa-miR-4306, hsa-miR-873-5p, hsa-miR-485-3p, hsa-miR-5197-3p, hsa-miR-4252, hsa-miR-1185-5p, hsa-miR-520a-3p, hsa-miR-548ap-3p, hsa-miR-4269, hsa-miR-629-5p, hsa-miR-187-5p,
hsa-miR-5692c, hsa-miR-4726-3p, hsa-miR-3156-3p, hsa-miR-6739-3p, hsa-miR-520c-3p, hsa-miR-874-3p, hsa-miR-4273, hsa-miR-1277-5p, hsa-miR-138-2-3p, hsa-miR-18a-3p, hsa-miR-597-3p, hsa-miR-182-3p, hsa-miR-126-5p, hsa-miR-140-5p, hsa-miR-636, hsa-miR-1915-3p, hsa-miR-200a-5p, hsa-miR-146a-3p, hsa-miR-642b-5p, hsa-miR-122b-5p, hsa-miR-301b-3p, hsa-miR-495-5p, hsa-miR-16-5p, hsa-miR-6785-5p, hsa-miR-4663,
hsa-miR-4736, hsa-miR-5699-3p, hsa-miR-3927-5p, hsa-miR-6849-3p, hsa-miR-4678, hsa-miR-4692, hsa-miR-215-3p, hsa-miR-1272, hsa-miR-6130, hsa-miR-587, hsa-miR-646, hsa-miR-6794-3p, hsa-miR-4263, hsa-miR-144-3p, hsa-miR-383-5p, hsa-miR-425-5p, hsa-miR-4769-3p, hsa-miR-6729-3p, hsa-miR-5093, hsa-miR-3978, hsa-miR-6726-5p, hsa-miR-324-3p, hsa-miR-424-5p, hsa-miR-4757-5p, hsa-miR-4695-5p,
hsa-miR-4308, hsa-miR-3606-3p, hsa-miR-4314, hsa-miR-708-3p, hsa-miR-6074, hsa-miR-204-5p, hsa-miR-3662, hsa-miR-3679-5p, hsa-miR-3941, hsa-miR-487a-3p, hsa-miR-548v, hsa-miR-8077, hsa-miR-6818-5p, hsa-miR-3679-3p, hsa-miR-6821-3p, hsa-miR-6852-5p, hsa-miR-3129-3p, hsa-miR-7154-3p, hsa-miR-195-3p, hsa-miR-379-3p, hsa-miR-509-3-5p, hsa-miR-3605-5p, hsa-miR-3179, hsa-miR-1913, hsa-miR-7114-3p,
hsa-miR-4677-3p, hsa-miR-7976, hsa-miR-4710, hsa-miR-665, hsa-miR-331-3p, hsa-miR-222-3p, hsa-miR-188-3p, hsa-miR-548l, hsa-miR-4650-5p, hsa-miR-7975, hsa-miR-3187-5p, hsa-miR-1226-3p, hsa-miR-3177-5p, hsa-miR-548al, hsa-miR-27a-3p, hsa-miR-3938, hsa-miR-3913-5p, hsa-miR-4786-5p, hsa-miR-382-5p, hsa-miR-374b-5p, hsa-miR-375-3p, hsa-miR-6744-3p, hsa-miR-143-3p, hsa-miR-1470, hsa-miR-4799-5p,
hsa-miR-656-3p, hsa-miR-5009-5p, hsa-miR-8061, hsa-miR-378j, hsa-miR-6088, hsa-miR-3920, hsa-miR-4326, hsa-miR-548s, hsa-miR-4747-5p, hsa-miR-7515, hsa-miR-6783-5p, hsa-miR-23a-3p, hsa-miR-3188, hsa-miR-4742-3p, hsa-miR-4437, hsa-miR-373-3p, hsa-miR-107, hsa-miR-200b-5p, hsa-miR-6817-3p, hsa-miR-3152-5p, hsa-miR-5581-5p, hsa-miR-8070, hsa-miR-5100, hsa-miR-7977, hsa-miR-548c-3p,
hsa-miR-3665, hsa-miR-5011-5p, hsa-miR-302a-3p, hsa-miR-920, hsa-miR-214-3p, hsa-miR-485-5p, hsa-miR-3133, hsa-miR-8083, hsa-miR-569, hsa-miR-675-5p, hsa-miR-6826-3p, hsa-miR-31-5p, hsa-miR-129-2-3p, hsa-let-7c-5p, hsa-miR-520e-3p, hsa-miR-516b-5p, hsa-miR-496, hsa-miR-450b-5p, hsa-miR-6810-3p, hsa-miR-6864-5p, hsa-miR-6783-3p, hsa-miR-519a-3p, hsa-miR-4267, hsa-miR-6790-3p, hsa-miR-7-2-3p,
hsa-miR-146a-5p, hsa-miR-92b-3p, hsa-miR-372-3p, hsa-miR-4649-3p, hsa-miR-2052, hsa-miR-6791-3p, hsa-miR-383-3p, hsa-miR-4782-5p, hsa-miR-3122, hsa-miR-6508-3p, hsa-miR-5191, hsa-miR-3192-5p, hsa-miR-937-5p, hsa-miR-302a-5p, hsa-let-7a-2-3p, hsa-miR-6781-3p, hsa-miR-539-5p, hsa-miR-532-5p, hsa-miR-3180-5p, hsa-let-7e-5p, hsa-miR-5009-3p, hsa-miR-4775, hsa-miR-125b-5p, hsa-let-7b-5p, hsa-miR-6083,
hsa-miR-1323, hsa-miR-5088-3p, hsa-miR-548az-5p, hsa-miR-1266-5p, hsa-miR-1184, hsa-miR-302b-3p, hsa-miR-365b-3p, hsa-miR-4738-3p, hsa-miR-567, hsa-miR-1251-3p, hsa-miR-544a, hsa-miR-5688, hsa-miR-2682-3p, hsa-miR-19a-3p, hsa-miR-27b-3p, hsa-miR-4760-5p, hsa-miR-6808-5p, hsa-miR-196b-5p, hsa-miR-940, hsa-miR-146b-3p, hsa-miR-6861-5p, hsa-miR-6813-3p, hsa-miR-8066, hsa-miR-7106-5p, hsa-miR-4756-5p,
hsa-miR-6733-5p, hsa-miR-613, hsa-miR-548as-3p, hsa-miR-543, hsa-miR-4700-3p, hsa-miR-4784, hsa-miR-8063, hsa-miR-6126, hsa-miR-22-3p, hsa-miR-888-5p, hsa-miR-604, hsa-miR-3663-5p, hsa-miR-181b-5p, hsa-miR-4519, hsa-miR-764, hsa-miR-6836-3p, hsa-miR-6513-3p, hsa-miR-4698, hsa-miR-1972, hsa-miR-3202, hsa-miR-150-5p, hsa-miR-3124-3p, hsa-miR-642b-3p, hsa-miR-4292, hsa-miR-33a-3p,
hsa-miR-95-5p, hsa-miR-3975, hsa-miR-1260a, hsa-miR-6804-3p, hsa-miR-5591-5p, hsa-miR-6127, hsa-miR-182-5p, hsa-miR-6778-3p, hsa-miR-7151-3p, hsa-miR-24-3p, hsa-miR-6776-3p, hsa-miR-6730-3p, hsa-miR-519b-3p, hsa-miR-548g-3p, hsa-miR-6133, hsa-miR-374a-5p, hsa-miR-548e-5p, hsa-miR-6839-3p, hsa-miR-4674, hsa-miR-5579-3p, hsa-miR-17-3p, hsa-miR-6131, hsa-miR-8079, hsa-miR-148a-5p, hsa-miR-3616-5p,
hsa-miR-3926, hsa-miR-760, hsa-miR-499b-5p, hsa-miR-552-5p, hsa-miR-670-5p, hsa-miR-3652, hsa-miR-4528, hsa-miR-302c-3p, hsa-miR-922, hsa-miR-548h-3p, hsa-miR-7848-3p, hsa-miR-620, hsa-miR-5706, hsa-miR-1299, hsa-miR-6884-5p, hsa-miR-4731-5p, hsa-miR-6089, hsa-miR-3714, hsa-miR-221-3p, hsa-miR-4753-5p, hsa-miR-6742-3p, hsa-miR-381-5p, hsa-miR-4280, hsa-miR-186-3p, hsa-miR-8068,
hsa-miR-6829-3p, hsa-let-7i-5p, hsa-miR-376a-5p, hsa-miR-1910-5p, hsa-miR-7108-3p, hsa-miR-29c-3p, hsa-miR-4760-3p, hsa-miR-4684-5p, hsa-miR-92a-3p, hsa-miR-30e-5p, hsa-miR-3153, hsa-miR-548t-3p, hsa-miR-889-3p, hsa-miR-3664-3p, hsa-miR-6758-3p, hsa-miR-410-3p, hsa-miR-4668-5p, hsa-miR-6833-3p, hsa-miR-580-5p, hsa-miR-939-5p, hsa-miR-921, hsa-miR-4758-5p, hsa-miR-3663-3p, hsa-miR-186-5p, hsa-miR-3921,
hsa-miR-6134, hsa-miR-3919, hsa-miR-3910, hsa-miR-4770, hsa-miR-4764-5p, hsa-miR-5583-5p, hsa-miR-505-5p, hsa-miR-3671, hsa-miR-98-5p, hsa-miR-5700, hsa-miR-4418, hsa-miR-488-3p, hsa-miR-511-3p, hsa-miR-598-3p, hsa-miR-3944-5p, hsa-miR-4766-5p, hsa-miR-4739, hsa-miR-190b-5p, hsa-miR-612, hsa-miR-1183, hsa-miR-129-1-3p, hsa-miR-892c-5p, hsa-miR-181d-5p, hsa-miR-640, hsa-miR-520f-3p,
hsa-miR-4635, hsa-miR-4493, hsa-miR-7110-3p, hsa-miR-6799-3p, hsa-miR-4746-3p, hsa-miR-3666, hsa-miR-3065-5p, hsa-miR-4456, hsa-miR-3150b-3p, hsa-miR-548av-3p, hsa-miR-32-5p, hsa-miR-128-3p, hsa-miR-561-3p, hsa-miR-6860, hsa-miR-8055, hsa-miR-1321, hsa-miR-519d-3p, hsa-miR-6128, hsa-miR-4744, hsa-miR-6757-5p, hsa-miR-6838-5p, hsa-miR-6077, hsa-miR-188-5p, hsa-miR-6809-3p, hsa-miR-5571-3p,
hsa-miR-3674, hsa-miR-4697-3p, hsa-miR-211-5p, hsa-miR-4272, hsa-miR-450a-1-3p, hsa-miR-1224-3p, hsa-miR-193b-3p, hsa-miR-513a-3p, hsa-miR-4469, hsa-miR-136-5p, hsa-miR-5692a, hsa-miR-512-3p, hsa-miR-5089-5p, hsa-miR-4653-5p, hsa-miR-526b-5p, hsa-miR-8062, hsa-miR-181a-5p, hsa-miR-4789-3p, hsa-miR-3123, hsa-miR-652-3p, hsa-miR-6764-5p, hsa-miR-302e, hsa-miR-19b-3p, hsa-miR-4481, hsa-miR-4756-3p,
hsa-miR-4644, hsa-miR-6807-5p, hsa-miR-6125, hsa-miR-452-3p, hsa-miR-3158-5p, hsa-miR-1285-3p, hsa-miR-4722-5p, hsa-miR-155-5p, hsa-miR-369-3p, hsa-miR-6869-5p, hsa-miR-5702, hsa-miR-4726-5p, hsa-miR-3667-3p, hsa-miR-1253, hsa-miR-1260b, hsa-miR-580-3p, hsa-miR-3942-3p, hsa-miR-513c-3p, hsa-miR-622, hsa-miR-6840-3p, hsa-miR-483-5p, hsa-miR-378a-3p, hsa-miR-6883-5p, hsa-miR-20a-5p, hsa-miR-145-5p,
hsa-miR-6715b-5p, hsa-miR-15b-5p, hsa-miR-7156-3p, hsa-miR-26b-5p, hsa-miR-548n, hsa-miR-4494, hsa-miR-4693-3p, hsa-miR-513b-3p, hsa-miR-21-5p, hsa-miR-195-5p, hsa-miR-6780a-3p, hsa-miR-1207-3p, hsa-miR-6501-3p, hsa-miR-378g, hsa-miR-93-5p, hsa-miR-138-5p, hsa-miR-4689, hsa-miR-26a-2-3p, hsa-miR-6748-3p, hsa-miR-1238-5p, hsa-miR-4514, hsa-miR-129-5p, hsa-miR-484, hsa-miR-6768-5p, hsa-miR-4266,
hsa-miR-548f-5p, hsa-miR-545-5p, hsa-miR-6801-3p, hsa-miR-2861, hsa-miR-4677-5p, hsa-miR-7855-5p, hsa-miR-4755-3p, hsa-miR-4695-3p, hsa-miR-1468-3p, hsa-miR-204-3p, hsa-miR-10a-5p, hsa-miR-6858-5p, hsa-miR-210-5p, hsa-miR-766-5p, hsa-miR-7156-5p, hsa-miR-30b-5p, hsa-miR-96-3p, hsa-let-7g-3p, hsa-miR-4297, hsa-miR-365a-3p, hsa-miR-106b-5p, hsa-miR-202-3p, hsa-miR-4530, hsa-miR-4743-3p, hsa-miR-101-3p,
hsa-miR-130b-3p, hsa-miR-6499-3p, hsa-miR-4745-5p, hsa-miR-5003-3p, hsa-miR-6839-5p, hsa-miR-603, hsa-miR-371b-5p, hsa-miR-3178, hsa-miR-3186-5p, hsa-miR-7111-3p, hsa-miR-3121-3p, hsa-miR-1257, hsa-miR-6731-3p, hsa-miR-149-3p, hsa-miR-411-3p, hsa-miR-582-5p, hsa-miR-548x-5p, hsa-miR-29a-5p, hsa-miR-4311, hsa-miR-1276, hsa-miR-548at-5p, hsa-miR-576-5p, hsa-miR-205-5p, hsa-miR-224-5p, hsa-miR-30a-5p,
hsa-miR-4310, hsa-miR-329-3p, hsa-miR-376a-3p, hsa-miR-520g-3p, hsa-miR-30d-5p, hsa-miR-4683, hsa-miR-7-1-3p, hsa-miR-4703-5p, hsa-miR-6797-5p, hsa-miR-6719-3p, hsa-miR-4795-3p, hsa-miR-6880-5p, hsa-miR-4518, hsa-miR-373-5p, hsa-miR-8485, hsa-miR-181c-5p, hsa-miR-3691-3p, hsa-miR-4433a-3p, hsa-miR-6873-5p, hsa-miR-4999-3p, hsa-miR-206, hsa-miR-30c-5p, hsa-miR-218-5p, hsa-miR-6842-3p, hsa-miR-647,
hsa-miR-642a-3p, hsa-miR-520b-3p, hsa-miR-6782-5p, hsa-miR-6893-5p, hsa-miR-4667-3p, hsa-miR-548o-3p, hsa-miR-1270, hsa-miR-493-5p, hsa-miR-506-3p, hsa-miR-218-1-3p, hsa-miR-3942-5p, hsa-miR-6773-3p, hsa-miR-3682-3p, hsa-miR-573, hsa-miR-298, hsa-miR-6747-3p, hsa-miR-4768-5p, hsa-miR-4291, hsa-miR-203a-5p, hsa-miR-6506-5p, hsa-miR-3194-5p, hsa-miR-6819-3p, hsa-miR-1295b-3p, hsa-miR-519c-3p, hsa-miR-3120-3p,
hsa-miR-4430, hsa-miR-3121-5p, hsa-miR-4524b-5p, hsa-miR-1286, hsa-miR-421, hsa-miR-3174, hsa-miR-4433a-5p, hsa-miR-124-3p, hsa-miR-215-5p, hsa-miR-2467-5p, hsa-miR-4287, hsa-miR-190a-3p, hsa-miR-4510, hsa-miR-548t-5p, hsa-miR-125a-5p, hsa-miR-6759-3p, hsa-miR-548aj-5p, hsa-miR-103a-3p, hsa-miR-4709-3p, hsa-miR-6791-5p, hsa-miR-377-3p, hsa-miR-18b-5p, hsa-miR-1249-5p, hsa-miR-6771-3p, hsa-miR-1281,
hsa-miR-7151-5p, hsa-miR-1236-3p, hsa-miR-520d-3p, hsa-miR-6129, hsa-miR-5007-3p, hsa-miR-3163, hsa-miR-548g-5p, hsa-miR-302d-3p, hsa-miR-889-5p, hsa-miR-5681a, hsa-miR-4797-3p, hsa-miR-6752-3p, hsa-miR-548bb-3p, hsa-miR-6894-5p, hsa-miR-596, hsa-miR-4779, hsa-miR-3148, hsa-miR-4485-5p, hsa-miR-362-3p, hsa-miR-4421, hsa-miR-4300, hsa-miR-378a-5p, hsa-miR-190a-5p, hsa-miR-6787-3p, hsa-miR-3619-5p,
hsa-miR-4307, hsa-miR-7974, hsa-miR-26a-5p, hsa-miR-5196-3p, hsa-miR-548d-3p, hsa-miR-335-5p, hsa-miR-4486, hsa-miR-299-5p, hsa-miR-578, hsa-miR-130a-3p, hsa-miR-6866-3p, hsa-miR-6830-3p, hsa-miR-500a-5p, hsa-miR-6886-3p, hsa-miR-451b, hsa-miR-497-3p, hsa-miR-4639-3p, hsa-miR-4258, hsa-miR-7847-3p, hsa-miR-17-5p, hsa-miR-20b-5p, hsa-miR-765, hsa-miR-6511b-3p, hsa-miR-520h, hsa-miR-454-3p,
hsa-miR-548aa, hsa-miR-130b-5p, hsa-miR-5589-5p, hsa-miR-25-5p, hsa-miR-6888-3p, hsa-miR-384, hsa-miR-6765-3p, hsa-miR-4714-3p, hsa-miR-320a-3p, hsa-miR-192-5p, hsa-miR-301b-5p, hsa-miR-605-3p, hsa-miR-6776-5p, hsa-miR-7-5p, hsa-miR-93-3p, hsa-miR-125a-3p, hsa-miR-4487, hsa-miR-197-3p, hsa-miR-6877-3p, hsa-miR-6891-3p, hsa-miR-4694-3p, hsa-miR-9-5p, hsa-miR-6499-5p, hsa-miR-4728-5p, hsa-miR-497-5p,
hsa-miR-548aw, hsa-miR-1343-5p, hsa-miR-887-5p, hsa-miR-6721-5p, hsa-miR-4445-5p, hsa-miR-3173-5p, hsa-miR-4295, hsa-miR-6513-5p, hsa-miR-4634, hsa-miR-2115-3p, hsa-miR-6881-3p, hsa-miR-301a-3p, hsa-miR-148b-3p, hsa-miR-181d-3p, hsa-miR-574-3p, hsa-miR-7162-3p, hsa-miR-486-3p, hsa-miR-152-3p, hsa-miR-6739-5p, hsa-miR-5000-3p, hsa-miR-6757-3p, hsa-miR-4496, hsa-miR-2117, hsa-miR-6511a-3p, hsa-miR-141-5p,
hsa-miR-619-5p, hsa-miR-455-3p, hsa-miR-509-5p, hsa-miR-8058, hsa-miR-6072, hsa-miR-513a-5p, hsa-miR-7160-5p, hsa-miR-6892-3p, hsa-miR-4436a, hsa-miR-495-3p, hsa-miR-15a-5p, hsa-miR-5582-5p, hsa-miR-4261, hsa-miR-510-3p, hsa-miR-5680, hsa-miR-4709-5p, hsa-miR-4753-3p, hsa-miR-4672, hsa-miR-875-3p, hsa-miR-3606-5p, hsa-miR-518a-5p, hsa-miR-7851-3p, hsa-miR-576-3p, hsa-miR-3529-3p, hsa-miR-409-3p,
hsa-miR-142-3p, hsa-miR-6736-3p, hsa-miR-4714-5p, hsa-miR-433-3p, hsa-miR-615-3p, hsa-miR-503-5p, hsa-miR-26a-1-3p, hsa-miR-2681-5p, hsa-miR-4466, hsa-miR-548ac, hsa-miR-152-5p, hsa-miR-4445-3p, hsa-miR-216b-3p, hsa-miR-4454, hsa-miR-544b, hsa-miR-3157-3p, hsa-miR-29a-3p, hsa-miR-1343-3p, hsa-miR-4646-5p, hsa-miR-5692b, hsa-miR-371a-5p
